protein kinase CK2 complex
Drosophila melanogaster, Gene Ontology annotations

A protein complex that possesses protein serine/threonine kinase activity, and contains two catalytic alpha subunits and two regulatory beta subunits. Protein kinase CK2 complexes are found in nearly every subcellular compartment, and can phosphorylate many protein substrates in addition to casein.

Identifier: GO:0005956
Synonyms: casein kinase II complex
Parent terms: is a intracellular protein-containing complex; is a serine/threonine protein kinase complex
Aspect: cellular component
Evidence codes: IBA biological aspect of ancestor; IDA direct assay; IEA electronic annotation; IPI physical interaction; ISS sequence or structural similarity

Genes annotated directly (19):
- Ssl (Suppressor of Stellate-like): part of, IEA; IBA
- CkIIbeta (Casein kinase II beta subunit): part of, IPI PMID:12446764; IDA PMID:6298230; IEA; IBA
- Ste:CG33246 (Ste:CG33246): part of, IDA PMID:19422836; IEA; IBA
- Ste:CG33242 (Ste:CG33242): part of, IDA PMID:19422836; IEA; IBA
- SteXh:CG42398 (SteXh:CG42398): part of, IEA
- Ste:CG33240 (Ste:CG33240): part of, IDA PMID:19422836; IEA; IBA
- CkIIalpha (casein kinase IIalpha): part of, IPI PMID:12446764; IDA PMID:6298230; IDA PMID:6589223; IBA
- CG40635 (uncharacterized protein): part of, IEA
- Ste:CG33239 (Ste:CG33239): part of, IDA PMID:19422836; IEA; IBA
- Ste12DOR (Stellate 12D orphon): part of, IEA; IBA
- Ste:CG33241 (Ste:CG33241): part of, IDA PMID:19422836; IEA; IBA
- Ste:CG33236 (Ste:CG33236): part of, IDA PMID:19422836; IEA; IBA
- Ste:CG33243 (Ste:CG33243): part of, IDA PMID:19422836; IEA; IBA
- Ste:CG33238 (Ste:CG33238): part of, IDA PMID:19422836; IEA; IBA
- CkIIbeta2 (Casein kinase II beta2 subunit): part of, IEA; ISS; IBA
- Ste:CG33245 (Ste:CG33245): part of, IDA PMID:19422836; IEA; IBA
- Ste:CG33244 (Ste:CG33244): part of, IDA PMID:19422836; IEA; IBA
- Ste:CG33247 (Ste:CG33247): part of, IDA PMID:19422836; IEA; IBA
- Ste:CG33237 (Ste:CG33237): part of, IDA PMID:19422836; IEA; IBA
